Organism: Homo sapiens
Source: ChEA3 tissue library, muscle
Content: genes co-expressed with the factor in samples of this tissue

Co-expressed genes (300):
RNH1, TMEM115, IKBKG, FKBP8, GRINA, TRADD, ARSA, SLC39A13, YIPF3, AP2A1, ZDHHC8, PGLS, PIP5K1C, SDF4, MGAT1, SLC10A3, GPR108, HPS1, TFE3, IDUA, EFEMP2, SSH3, TPRA1, GRN, GJD3,
SLC75A1, JOSD2, MAN2B1, MAPK3, RHOG, LRP10, CYB5R3, EHD2, RRAS, DGKQ, ZDHHC1, GPR137, PEPD, MXD4, SLC35B2, TRAF7, TNFRSF1A, PLBD2, CDIPT, SCAMP4, SGSH, TSPAN4, GAS2L1, SLC35H1, NADK,
TMEM256-PLSCR3, MGAT4B, MINK1, G6PD, LMF2, MMP17, SNAPC2, HEBP1, OGFR, MXRA8, OTUD5, PLPPR2, SHKBP1, SLC1A5, NAGLU, CLSTN1, CORO1B, SLC35C1, SMPD1, NPDC1, GNB2, RFNG, TBC1D9B, CLCN7, STX10,
ZC3H7B, CHMP1A, GNAI2, ETHE1, RARG, NUDT18, SHISA5, SLC38A10, CD81, TRIP6, TMEM184B, TPD52L2, ENKD1, NAALADL1, EVA1B, HDAC7, RAB11FIP5, SORBS3, SCAMP2, RHBDF1, FBXL9P, VAT1, LDOC1, SYDE1, PPM1M,
CAPN1, MAPK7, TSPO, NUMBL, GMPPA, WIZ, SLC6A9, RING1, PIK3R2, FAM174C, BAX, TM9SF1, RABAC1, TPP1, RUSF1, RELA, DCTN1, VASN, CD151, NUCB1, NCDN, ZNF580, ZYX, MPG, ABHD14B,
WIPI2, CALHM2, FAM20C, LY6E, RNPEP, CTSA, MOSPD3, C17orf100, DAP, METRNL, EPS8L2, HS1BP3, STX5, PKN1, PI4K2A, PRAF2, MARVELD1, TMEM222, TRMT61A, NHLRC4, SLC45A1, CLIP3, ZNF598, RPS6KA4, TMEM54,
MTX1, CDC42EP2, CERCAM, TCIRG1, GBA1, CBLN3, LTBR, NPR2, BORCS8-MEF2B, GNL1, TMEM214, MAPK11, CNOT12, PIGT, POFUT2, TMEM240, AMDHD2, PCOLCE, PPP1R12C, TRPV4, LAMP1, ZDHHC12, OSBPL5, COL6A2, GNA12,
B3GNT9, B4GALT2, MAN2B2, RTL8C, GPR176, CNP, ZFPL1, UNC93B1, CPLANE2, UBTD1, CANT1, GAA, APC2, ABL1, VPS9D1, PMM1, PML, B4GALT7, MFSD12, GUK1, GLI4, RAB5C, UBE2Z, ARAP1, PPDPF,
SCARF2, CHID1, SLC38A12, LARP6, TIMP2, GPX1, SIGIRR, BAD, PCGF2, WFS1, SNX33, C9orf50, RPL28, RAB35, TTC7A, ABC13-48559800H2.1, ATF6B, PIGQ, PSAP, ATN1, ARHGDIA, IER5L, ACD, VPS26B, TBC1D20,
FAAP100, ZNF581, CHPF2, HMG20B, FDXR, SNX17, SLC52A2, DNASE2, ADISSP, C11orf68, PTMS, IP6K1, SLC29A3, RIN3, C11orf24, RAB34, EML3, TADA3, COL6A1, POLR2E, ABHD8, CHST14, SHFL, MEN1, GLIS2,
BTBD2, AGPAT1, RGS19, ARPC1B, NAT9, CSNK1G2, CREB3L1, ATF5, NFATC4, PDLIM2, ZNF446, TPBG, MROH6, SELENOM, EMILIN1, SLC25A1, FAM167B, CD99, JDP2, DCTD, MDGA1, MAN1B1, CTIF, CCDC85B, BASP1,
CAVIN3, ABHD4, PRRT1, RPS6KA2, VKORC1, GNPTG, CST3, PCNX3, SPATA2L, AC018755.16, CDC42EP1, SLC9A1, TOR4A, SLC2A10, YIPF2, EEIG1, CYB561, PUSL1, KLHL17, LZTS2, MED15, RASSF1, LOXL1, TRAPPC1, TRIM8

Transcription factor: RBCK1 (RANBP2-type and C3HC4-type zinc finger containing 1)
